GO term: negative regulation of cell population proliferation
Species: Danio rerio
Database: Gene Ontology annotations
Description: Any process that stops, prevents or reduces the rate or extent of cell proliferation.
Identifier: GO:0008285
Synonyms: down regulation of cell proliferation; down-regulation of cell proliferation; downregulation of cell proliferation
Parent terms: is a regulation of cell population proliferation; is a negative regulation of cellular process
Regulates: negatively regulates cell population proliferation
Child terms with annotated genes: negative regulation of osteoblast proliferation (1); negative regulation of smooth muscle cell proliferation (1); negative regulation of epithelial cell proliferation (4); negative regulation of leukocyte proliferation (3); negative regulation of mesenchymal cell proliferation (1); negative regulation of neural precursor cell proliferation (3); negative regulation of myoblast proliferation (1)
Aspect: biological process
Evidence codes: IBA biological aspect of ancestor; IDA direct assay; IEA electronic annotation; IMP mutant phenotype; ISS sequence or structural similarity

Genes annotated directly (7):
- etv5a (ETS variant transcription factor 5a): acts upstream of or within, IMP PMID:24101720
- shha (sonic hedgehog signaling molecule a): acts upstream of or within, IMP PMID:15891769
- ecrg4b (ECRG4 augurin precursor b): involved in, ISS (occurs in brain ependyma; occurs in choroid plexus; occurs in neuroepithelial stem cell) PMID:21349154
- hdac1 (histone deacetylase 1): acts upstream of or within, IMP PMID:15895391; IMP PMID:15944187
- igfbp2a (insulin like growth factor binding protein 2a): acts upstream of or within, IDA | involved in, IMP PMID:10611375
- llgl2 (LLGL scribble cell polarity complex component 2): acts upstream of or within, IMP PMID:15983403
- ecrg4a (ECRG4 augurin precursor a): involved in, ISS (occurs in brain ependyma; occurs in choroid plexus; occurs in neuroepithelial stem cell) PMID:21349154

Genes annotated directly: involved in, ISS (6):
- cnot7 (CCR4-NOT transcription complex, subunit 7)
- igfbp2b (insulin like growth factor binding protein 2b)
- phf14 (PHD finger protein 14)
- sh3bp4a (SH3-domain binding protein 4a)
- smyd2a (SET and MYND domain containing 2a)
- smyd2b (SET and MYND domain containing 2b)

Genes annotated directly: involved in, IBA (8):
- si:dkey-42i9.4 (si:dkey-42i9.4)
- tsc1a (TSC complex subunit 1a)
- minar1 (membrane integral NOTCH2 associated receptor 1)
- nupr1b (nuclear protein 1b)
- minar1l (membrane integral NOTCH2 associated receptor 1-like)
- kank2 (KN motif and ankyrin repeat domains 2)
- cdkn2 (cyclin dependent kinase inhibitor 2)
- tsc1b (TSC complex subunit 1b)

Genes annotated directly: involved in, IEA (7):
- apc (APC regulator of WNT signaling pathway)
- bmp7b (bone morphogenetic protein 7b)
- dlec1 (DLEC1 cilia and flagella associated protein)
- ptena (phosphatase and tensin homolog A)
- ptenb (phosphatase and tensin homolog B)
- rb1cc1 (RB1-inducible coiled-coil 1)
- tmem127 (transmembrane protein 127)

Further genes annotated to more specific terms (12):
arg1, atraid, cav1, cdh2, chd8, cnmd, mstnb, ptgir, sirt2, thbs1b, tyrobp, zgc:153759
